Organism: Mus musculus
Source: MSigDB 2026.2.Mm, Mammalian Phenotype Ontology

Members (35):
Aass, Adar, Arid1b, Asxl1, Bcas2, Bmpr2, Chd7, Clp1, Cul3, Dip2c, Eef1a1, Erg, Fbxw7, Gad1, Gnao1, Ikzf1, Insm1, Itgb1, Kdm4c, Mecom, Nemf, Oca2, Pax1, Pfn1, Picalm,
Pitpna, Pkd1, Plk3, Ppa1, Ruvbl2, Sfpq, Smarcd2, Taok1, Tcf7l2, Vangl2

Set: MP_LETHALITY_COMPLETE_PENETRANCE
all individuals of a given genotype in a population die before the end of the normal lifespan but time(s) of death are unspecified
Exact source: MP:0011400
